# multivesicular body

Organism: Xenopus tropicalis
Source: Gene Ontology annotations
Aspect: cellular component
Evidence codes: IBA biological aspect of ancestor; IEA electronic annotation

A type of endosome in which regions of the limiting endosomal membrane invaginate to form internal vesicles; membrane proteins that enter the internal vesicles are sequestered from the cytoplasm.

Genes annotated directly (2):
- cd63 (CD63 molecule): located in, IEA
- nedd4l (NEDD4 like E3 ubiquitin protein ligase): located in, IEA

Genes annotated directly: is active in, IBA (11):
- sftpb (surfactant, pulmonary-associated protein B)
- chmp3 (charged multivesicular body protein 3)
- vta1 (vesicle (multivesicular body) trafficking 1)
- chmp2b (charged multivesicular body protein 2B)
- chmp4b (charged multivesicular body protein 4B)
- chmp2a (charged multivesicular body protein 2A)
- chmp6 (charged multivesicular body protein 6)
- chmp1a (charged multivesicular body protein 1A)
- chmp4c (charged multivesicular body protein 4C)
- chmp5 (charged multivesicular body protein 5)
- chmp1b (charged multivesicular body protein 1B)

Further genes annotated to more specific terms (6):
- nsg1 (neuronal vesicle trafficking associated 1)
- laptm4b (lysosomal protein transmembrane 4 beta)
- hgs (hepatocyte growth factor-regulated tyrosine kinase substrate)
- abcb6 (ATP binding cassette subfamily B member 6 (LAN blood group))
- sorl1 (sortilin-related receptor, L(DLR class) A repeats containing)
- atp13a2 (ATPase cation transporting 13A2)

Identifier: GO:0005771
Synonyms: multivesicular endosome; MVB; MVE
Parent terms: is a late endosome
Child terms with annotated genes: multivesicular body membrane (6)
